Relations of Homo sapiens RAPGEF6 in MSigDB transcription factor motif sets, through Pathway Commons

RAPGEF6 has its expression controlled by AR; FOXF2; GATA1; HNF4A; IRF1; IRF2; IRF7; IRF8; JUN; MAX; MYC; NR2F2; SP1; SREBF1.